# Autosomal recessive spastic paraplegia type 87

Organism: Homo sapiens
Source: Orphanet rare diseases and associated genes

Associated genes (1):
- TMEM63C (transmembrane protein 63C): disease-causing germline mutation(s), PMID:35718349

Identifier: ORPHA:631088
Parent terms: is a Pure or complex autosomal recessive spastic paraplegia
